Organism: Mus musculus
Source: MSigDB 2026.2.Mm, GO molecular function

Members (8):
Ncs1, Guca2a, Guca1a, Nppa, Nppc, Guca2b, Guca1b, Nherf4

Gene set: GOMF_GUANYLATE_CYCLASE_REGULATOR_ACTIVITY
guanylate cyclase regulator activity
Exact source: GO:0030249
